# GO0051087 chaperone binding

Organism: Mus musculus
Source: miEAA, miRWalk GO mature

microRNAs (20):
- mmu-miR-30e-5p
- mmu-miR-122-5p
- mmu-miR-149-5p
- mmu-miR-541-5p
- mmu-miR-29b-3p
- mmu-miR-7b-5p
- mmu-miR-301b-3p
- mmu-miR-24-3p
- mmu-miR-425-5p
- mmu-miR-324-3p
- mmu-miR-1a-3p
- mmu-miR-125b-5p
- mmu-miR-124-3p
- mmu-miR-340-5p
- mmu-miR-223-3p
- mmu-miR-758-3p
- mmu-miR-9-5p
- mmu-miR-503-5p
- mmu-miR-205-5p
- mmu-let-7b-5p
